# positive regulation of phospholipid biosynthetic process

Organism: Mus musculus
Source: Gene Ontology annotations
Aspect: biological process
Evidence codes: IC inferred by curator; IEA electronic annotation; IMP mutant phenotype; ISO sequence orthology

Any process that activates or increases the frequency, rate or extent of the chemical reactions and pathways resulting in the formation of phospholipids.

Genes annotated directly (5):
- Chp1 (calcineurin-like EF hand protein 1): involved in, IEA; ISO
- Adgrf5 (adhesion G protein-coupled receptor F5): acts upstream of or within, IMP (positively regulates phospholipid biosynthetic process) PMID:23590306
- Pcx (pyruvate carboxylase): involved in, ISO
- Fabp3 (fatty acid binding protein 3, muscle and heart): involved in, IC PMID:15835924
- Erbb4 (erb-b2 receptor tyrosine kinase 4): involved in, ISO

Further genes annotated to more specific terms (11):
- Acsl3 (acyl-CoA synthetase long-chain family member 3)
- Capn2 (calpain 2)
- Dgkh (diacylglycerol kinase, eta)
- Htr2a (5-hydroxytryptamine (serotonin) receptor 2A)
- Htr2b (5-hydroxytryptamine (serotonin) receptor 2B)
- Htr2c (5-hydroxytryptamine (serotonin) receptor 2C)
- Nr1h4 (nuclear receptor subfamily 1, group H, member 4)
- Pitpnm1 (phosphatidylinositol transfer protein, membrane-associated 1)
- Pitpnm2 (phosphatidylinositol transfer protein, membrane-associated 2)
- Plch2 (phospholipase C, eta 2)
- Rab38 (RAB38, member RAS oncogene family)

Identifier: GO:0071073
Synonyms: positive regulation of phospholipid anabolism; positive regulation of phospholipid biosynthesis; positive regulation of phospholipid formation; positive regulation of phospholipid synthesis; up regulation of phospholipid biosynthetic process; up-regulation of phospholipid biosynthetic process
Parent terms: is a positive regulation of lipid biosynthetic process; is a regulation of phospholipid biosynthetic process; is a positive regulation of phospholipid metabolic process
Regulates: positively regulates phospholipid biosynthetic process
Child terms with annotated genes: positive regulation of phosphatidylinositol biosynthetic process (3); positive regulation of 1-phosphatidyl-1D-myo-inositol 4,5-bisphosphate biosynthetic process (4); positive regulation of phosphatidic acid biosynthetic process (1); positive regulation of phosphatidylcholine biosynthetic process (3)
